Set: TG(22:1(13Z)/20:2n6/24:1(15Z))
Species: Homo sapiens
Database: Harmonizome dataset HMDB Metabolites of Enzymes
Link: http://www.hmdb.ca/metabolites/HMDB51698
Set type: metabolite
Association: protein-metabolite associations by manual literature curation
Measurement: association by literature curation

Genes (34):
- LIPF (lipase F, gastric type)
- PNPLA4 (patatin like domain 4, phospholipase and triacylglycerol lipase)
- LIPC (lipase C, hepatic type)
- PNLIP (pancreatic lipase)
- APOB (apolipoprotein B)
- APOE (apolipoprotein E)
- APOA1 (apolipoprotein A1)
- MOGAT1 (monoacylglycerol O-acyltransferase 1)
- CPT1A (carnitine palmitoyltransferase 1A)
- MOGAT3 (monoacylglycerol O-acyltransferase 3)
- LIPA (lipase A, lysosomal acid type)
- MOGAT2 (monoacylglycerol O-acyltransferase 2)
- MTTP (microsomal triglyceride transfer protein)
- PNPLA3 (patatin like domain 3, 1-acylglycerol-3-phosphate O-acyltransferase)
- MGLL (monoglyceride lipase)
- DGAT2 (diacylglycerol O-acyltransferase 2)
- PNLIPRP1 (pancreatic lipase related protein 1)
- CES1 (carboxylesterase 1)
- APOC3 (apolipoprotein C3)
- LIPG (lipase G, endothelial type)
- CETP (cholesteryl ester transfer protein)
- LPL (lipoprotein lipase)
- CPT2 (carnitine palmitoyltransferase 2)
- APOA4 (apolipoprotein A4)
- LIPE (lipase E, hormone sensitive type)
- SLC27A1 (solute carrier family 27 member 1)
- APOA5 (apolipoprotein A5)
- P4HB (prolyl 4-hydroxylase subunit beta)
- CPT1B (carnitine palmitoyltransferase 1B)
- DGAT1 (diacylglycerol O-acyltransferase 1)
- PLB1 (phospholipase B1)
- CD36 (CD36 molecule (CD36 blood group))
- CEL (carboxyl ester lipase)
- PNLIPRP2 (pancreatic lipase related protein 2 (gene/pseudogene))
